Organism: Homo sapiens
Source: MSigDB 2026.2.Hs, GO molecular function

Members (27):
SPPL2C DDI2 PSEN2 REN NAPSA CTSD BACE2 CTSE HM13 NCSTN NRIP2 ASTL SPPL2B PGA5 PSEN1 PIP PGA3 SPPL2A SPPL3 CASP3 NRIP3 PGC DDI1 ASPRV1 PGA4
BACE1 CASP7

Gene list: GOMF_ASPARTIC_TYPE_PEPTIDASE_ACTIVITY
aspartic-type peptidase activity
Exact source: GO:0070001
